Organism: Mus musculus
Source: RegNetwork

Targets (2):
- Pcbd1 (pterin 4 alpha carbinolamine dehydratase/dimerization cofactor of hepatocyte nuclear factor 1 alpha (TCF1) 1)
- Ssbp3 (single-stranded DNA binding protein 3)

Regulator: Asb3 (ankyrin repeat and SOCS box-containing 3)
